Proteins Involved in Gout
Homo sapiens, Enrichr library Elsevier Pathway Collection

Set type: genes taking part in a curated pathway
Resource: http://www.transgene.ru/disease-pathways/

Genes (34):
- CXCL16 (C-X-C motif chemokine ligand 16)
- ABCG2 (ATP binding cassette subfamily G member 2 (JR blood group))
- HPRT1 (hypoxanthine phosphoribosyltransferase 1)
- IL6 (interleukin 6)
- ACE (angiotensin I converting enzyme)
- HSP90AA1 (heat shock protein 90 alpha family class A member 1)
- PLAU (plasminogen activator, urokinase)
- TREM1 (triggering receptor expressed on myeloid cells 1)
- PMP22 (peripheral myelin protein 22)
- TLR2 (toll like receptor 2)
- MC3R (melanocortin 3 receptor)
- LIPC (lipase C, hepatic type)
- HLA-B (major histocompatibility complex, class I, B)
- CST3 (cystatin C)
- UMOD (uromodulin)
- CSK (C-terminal Src kinase)
- IL1RN (interleukin 1 receptor antagonist)
- PLAUR (plasminogen activator, urokinase receptor)
- SLC2A9 (solute carrier family 2 member 9)
- CASP1 (caspase 1)
- LPL (lipoprotein lipase)
- TLR4 (toll like receptor 4)
- IL1B (interleukin 1 beta)
- NLRP3 (NLR family pyrin domain containing 3)
- SLC22A12 (solute carrier family 22 member 12)
- CRP (C-reactive protein)
- CXCL8 (C-X-C motif chemokine ligand 8)
- XDH (xanthine dehydrogenase)
- APP (amyloid beta precursor protein)
- IL10 (interleukin 10)
- TNF (tumor necrosis factor)
- SERPINE1 (serpin family E member 1)
- VCAM1 (vascular cell adhesion molecule 1)
- CTSB (cathepsin B)
